Organism: Homo sapiens
Source: Enrichr library ARCHS4 TFs Coexp
Set type: genes whose expression correlates most with the named gene across public RNA-seq samples
Resource: http://amp.pharm.mssm.edu/archs4

Genes (299):
ZNF347, ZFP82, TCAF2, HYKK, RPAP2, SETMAR, RP11-9J18.1, MAS1, KYNU, ERVW-1, TIGD1, INO80C, CATIP, ZC3H11D, BLOC1S6, CAPS2, WHAMMP3, RP11-749H20.3, NXNL2, DDHD1, DYNAP, CYP46A1, LHFPL5, TRAPPC3L, AGO3,
FSIP2, MTRFR, C2orf81, PKD1L2, ZNF431, ANKRD36BP2, CTD-2192J16.17, AL023806.1, ZDHHC15, TTC34, ZNF506, ZNF814, GLB1L3, TTC16, ATP10B, ARHGAP28, EPPIN, RP11-262H14.11, ZSCAN30, ZNF333, TPTE2P2, PCSK5, ZNF738, SHC4, RPL5P13,
EFCAB3, RP11-453N18.1, ZNF426, ADAMTSL3, B4GALNT2, TEX35, AKR1B15, ZNF345, UGGT2, RP11-124L9.2, CTC-281F24.3, POTEC, RUFY2, PCDHA6, ZNF224, SULT1C5P, WSB1, DBF4B, STK33, REDIC1, HTN1, ZBTB8B, SLC22A25, ZNF471, GTF2IP7,
PCDHA10, OLA1P3, ZNF776, SRGAP3, ABCA9, TMEM182, PAAF1, MGAT4C, RP11-646I6.3, HELB, CFAP69, CCDC125, FAM241A, RP3-449O17.1, C12orf76, TTC7B, AC156455.2, NOPCHAP1, ROCK1P1, NOVA1, TPH2, MYLK3, KIAA1328, CCDC122, RP11-44F14.1,
ANKLE1, EPB41L4A, SSBP2, TMEM68, GSTO2, CCDC169, IZUMO2, DZANK1, RSPRY1, ASB4, CXADR, C12orf60, RP11-307A17.2, CYSLTR1, AMN1, CYB5R5, RP11-574M7.1, TOGARAM2, APOL4, EFHC1, MBD5, RP5-1063M23.3, PRDM7, KCNV1, CFAP97D1,
KIAA2012, RP11-17M15.2, EFCAB6, IGFL4, KCNE4, CYFIP2, SLFN12L, GPR137C, RP11-526A4.1, BTF3L4, GALR1, ZBTB25, BAZ2B, CCDC144A, AC007326.1, PUS7L, WTIP, F2RL3, RO60, CRYBB2P1, RP11-308D16.2, CCDC148, CFAP92, RP11-74M13.4, SRD5A1,
HTRA4, NPAP1, ODF2L, HCAR1, TMC3, CDKL5, ATXN3, ZNF675, FBXO15, LRRC74B, TMEM116, CYB5R4, CRISPLD1, TMC2, ZNF891, GOLGA2P5, ZNF737, AC110926.4, AP002962.1, CTD-2554C21.2, DELEC1, RAD51D, C2orf92, CATSPERB, CSTPP1,
FRK, TEX9, GYG2P1, CHRNA7, ZNF382, RNFT2, CSPG4P12, ZNF486, CTD-2311M21.2, TMEM212, RP5-1000K24.2, HNRNPA1P54, DPY19L2P2, EFCAB12, CEP89, DMAC2L, UNC80, ZNF480, MTMR8, ZNF774, AC008072.1, RASEF, ZKSCAN3, SLC14A2, RP11-266L9.1,
DNM1P51, EPS15P1, ZNF519, XRCC2, RANBP17, LINC02898, FAM47E, RP11-726G1.1, CTC-454I21.3, ANGEL2, REXO1L1P, MIPOL1, PATE4, SCAI, AC024560.3, OPRM1, PPP5D1P, INSL6, FAM221A, KIF6, RP11-386I23.1, ORC4, ZNF37A, ZNF562, WDPCP,
ZNF429, ZNF445, SHISA9, RP11-455G16.1, SLC4A5, PCDHA4, RP11-536C10.3, RP11-169L17.3, CCDC162P, MLLT11, ALG11, FTO, ANKRD20A19P, AP4S1, KBTBD6, XKR9, ACKR2, ADAM32, ATP9B, KIR3DX1, POU5F2, ZNF670-ZNF695, GOLGA2P11, FAM228B, KCNJ5,
ASPA, GSTA4, ASTN2, INTU, RP11-311P8.2, MORC4, CCDC90B, CTD-3006G17.2, PTGR2, C4orf36, CECR7, RP1-76C18.1, PARP15, CLN5, TCTN1, LCLAT1, TOR1AIP2, UTS2B, RPS4XP5, ZNF793, KLF8, ASB3, KLHL7, SLC1A6, PIGP,
PRDM5, TBC1D29P, RP11-153M7.3, SZT2, CCDC30, LINC02210, OR11A1, ZNF713, RP11-484L7.2, ZNF37BP, CMSS1, NPFFR1, DDX19A, LDHAL6CP, GADL1, ACOT11, ZNF714, FGF13, ARL10, FOXL2NB, FAM153B, HLA-L, MCF2L2, GLIPR1L2

Gene list: ZNF585A human tf ARCHS4 coexpression
